MP_ABNORMAL_IRIS_STROMA_MORPHOLOGY
Mus musculus, MSigDB 2026.2.Mm, Mammalian Phenotype Ontology

any structural anomaly of the lamellated vascular connective tissue of the iris

Exact source: MP:0005208

Members (10):
- Col18a1 (collagen, type XVIII, alpha 1)
- Foxc1 (forkhead box C1)
- Foxc2 (forkhead box C2)
- Foxf2 (forkhead box F2)
- Lgr4 (leucine-rich repeat-containing G protein-coupled receptor 4)
- Lmx1b (LIM homeobox transcription factor 1 beta)
- Lyst (lysosomal trafficking regulator)
- Mitf (melanogenesis associated transcription factor)
- Tgfb2 (transforming growth factor, beta 2)
- Tyrp1 (tyrosinase-related protein 1)
